Ventricular Hypertrophy
Homo sapiens, Harmonizome dataset DisGeNET Gene-Disease Associations

Enlargement of the cardiac ventricular muscle tissue with increase in the width of the wall of the ventricle and loss of elasticity. Ventricular hypertrophy is clinically differentiated into left and right ventricular hypertrophy. (Human Phenotype Ontology, HP_0001714)

Link: https://www.disgenet.org/browser/0/1/0/C0340279
Set type: disease
Association: gene-disease associations curated from genetic association studies
Measurement: genetic association by data aggregation from genome-wide association and other genetic association studies

Genes (59):
- ACAD9 (acyl-CoA dehydrogenase family member 9)
- ACE (angiotensin I converting enzyme)
- ACSL1 (acyl-CoA synthetase long chain family member 1)
- AGL (amylo-alpha-1,6-glucosidase and 4-alpha-glucanotransferase)
- AGPAT2 (1-acylglycerol-3-phosphate O-acyltransferase 2)
- AGT (angiotensinogen)
- AGTR1 (angiotensin II receptor type 1)
- APRT (adenine phosphoribosyltransferase)
- ATF3 (activating transcription factor 3)
- BMP10 (bone morphogenetic protein 10)
- BRAF (B-Raf proto-oncogene, serine/threonine kinase)
- BSCL2 (BSCL2 lipid droplet biogenesis associated, seipin)
- CACNA1D (calcium voltage-gated channel subunit alpha1 D)
- CARD6 (caspase recruitment domain family member 6)
- CAV1 (caveolin 1)
- CAVIN1 (caveolae associated protein 1)
- CHST3 (carbohydrate sulfotransferase 3)
- CSF2 (colony stimulating factor 2)
- DDAH1 (dimethylarginine dimethylaminohydrolase 1)
- EDN1 (endothelin 1)
- FHL1 (four and a half LIM domains 1)
- FOS (Fos proto-oncogene, AP-1 transcription factor subunit)
- GPR101 (G protein-coupled receptor 101)
- GYG1 (glycogenin 1)
- HLA-C (major histocompatibility complex, class I, C)
- IRF1 (interferon regulatory factor 1)
- LAMP2 (lysosome associated membrane protein 2)
- LMNA (lamin A/C)
- MFAP1 (microfibril associated protein 1)
- MYBPC3 (myosin binding protein C3)
- MYOCD (myocardin)
- NLRP3 (NLR family pyrin domain containing 3)
- NOD2 (nucleotide binding oligomerization domain containing 2)
- NSMCE2 (NSE2 SUMO ligase component of SMC5/6 complex)
- PIK3CA (phosphatidylinositol-4,5-bisphosphate 3-kinase catalytic subunit alpha)
- PIK3CB (phosphatidylinositol-4,5-bisphosphate 3-kinase catalytic subunit beta)
- PIK3CD (phosphatidylinositol-4,5-bisphosphate 3-kinase catalytic subunit delta)
- PIK3CG (phosphatidylinositol-4,5-bisphosphate 3-kinase catalytic subunit gamma)
- PKHD1 (PKHD1 ciliary IPT domain containing fibrocystin/polyductin)
- PMM2 (phosphomannomutase 2)
- POMC (proopiomelanocortin)
- PPARG (peroxisome proliferator activated receptor gamma)
- PPP3R1 (protein phosphatase 3 regulatory subunit B, alpha)
- PRKAG2 (protein kinase AMP-activated non-catalytic subunit gamma 2)
- PTGS2 (prostaglandin-endoperoxide synthase 2)
- REN (renin)
- RPL5 (ribosomal protein L5)
- SGCD (sarcoglycan delta)
- SLC25A20 (solute carrier family 25 member 20)
- SLC2A10 (solute carrier family 2 member 10)
- SPP1 (secreted phosphoprotein 1)
- ST6GALNAC1 (ST6 N-acetylgalactosaminide alpha-2,6-sialyltransferase 1)
- SUCNR1 (succinate receptor 1)
- TAS2R13 (taste 2 receptor member 13)
- TNNI3 (troponin I3, cardiac type)
- TNNT2 (troponin T2, cardiac type)
- TRIB3 (tribbles pseudokinase 3)
- VCL (vinculin)
- VDR (vitamin D receptor)
